Diatrizoate
Homo sapiens, Harmonizome dataset CTD Gene-Chemical Interactions

Link: http://ctdbase.org/detail.go?type=chem&acc=D003973
Set type: chemical
Association: gene-chemical associations by manual literature curation
Measurement: association by literature curation

Genes (12):
AGT BAX BCL2 CASP3 CXCL8 F2 FOXO3 MAPK8 MAPK9 RELA SERPINC1 STAT3
